Set: proteolysis involved in protein catabolic process
Species: Homo sapiens
Database: Harmonizome dataset GO Biological Process Annotations 2023
Description: The hydrolysis of a peptide bond or bonds within a protein as part of the chemical reactions and pathways resulting in the breakdown of a protein by individual cells. (Gene Ontology, GO_0051603)
Link: http://amigo.geneontology.org/amigo/term/GO_0051603
Set type: biological process
Association: gene-biological process associations from curated gene annotations
Measurement: association by literature curation

Genes (79):
ADAMTS12, ZER1, PDCD6IP, CLPX, OMA1, RPS27A, DDB1, TNFAIP3, STUB1, YME1L1, USP17L24, RNF41, PSMA8, USP9X, CTSH, LONP1, PRPF19, FBXL17, RNF123, GZMA, CUL4B, IDE, ZRANB1, ATXN3, ATE1,
CHMP4C, NR1D1, HDAC6, CTSZ, MDM2, BAG6, SOCS6, USP17L6P, ADAMTS7, OTUD7A, OTUD7B, CTSC, DDI1, CTSK, TRIM21, FBXO44, NEDD8, ANKZF1, CTSV, CASP8, RSPRY1, GZMB, RHBDD1, CTSS, VPS4A,
PEX12, ISG15, UBE2W, CTSF, CHMP4A, UBB, MARCHF6, ZYG11B, CLPP, MALT1, CTSW, VCP, HM13, CTSB, UBA52, PRKN, CAPN2, LGMN, RPS27AP5, PMAIP1, PEX10, DDI2, CEL, VPS4B, USP28,
CTSL, NGLY1, PSMA6, DTX4
